Phenotype: increased Reichert's membrane thickness
Species: Mus musculus
Database: Mouse Genome Informatics, Mammalian Phenotype annotations of single-gene genotypes
Description: increased width of the extraembryonic basement membrane that forms on the inner surface of the trophectoderm during placenta morphogenesis and is secreted by the distal parietal endoderm
Identifier: MP:0012095
Synonyms: increased Reichert's membrane width; thick Reichert's membrane; thickened Reichert's membrane
Parent terms: is a abnormal Reichert's membrane thickness

Genes whose perturbation gives this phenotype (4):
- Dad1 (defender against cell death 1): Dad1<tm1Wnt>/Dad1<tm1Wnt> PMID:10720432
- Htt (huntingtin): Htt<tm1Szi>/Htt<tm1Szi> PMID:7550343
- Smad4 (SMAD family member 4): Smad4<tm1Cxd>/Smad4<tm1Cxd> PMID:9520423
- Abi1 (abl interactor 1): Abi1<tm1Pen>/Abi1<tm1Pen> PMID:21173240
